sulfotransferase activity
Homo sapiens, Harmonizome dataset GO Molecular Function Annotations 2015

Catalysis of the transfer of a sulfate group from 3'-phosphoadenosine 5'-phosphosulfate to the hydroxyl group of an acceptor, producing the sulfated derivative and 3'-phosphoadenosine 5'-phosphate. (Gene Ontology, GO_0008146)

Link: http://amigo.geneontology.org/amigo/term/GO:0008146
Set type: molecular function

Genes (49):
CHST1, CHST10, CHST11, CHST12, CHST13, CHST14, CHST15, CHST2, CHST3, CHST4, CHST5, CHST6, CHST7, CHST8, CHST9, DSEL, GAL3ST1, GAL3ST2, GAL3ST3, GAL3ST4, HS2ST1, HS3ST1, HS3ST2, HS3ST3A1, HS3ST3B1,
HS3ST4, HS3ST5, HS6ST1, HS6ST2, HS6ST3, NDST1, NDST2, NDST3, NDST4, SULT1A1, SULT1A2, SULT1B1, SULT1C2, SULT1C3, SULT1C4, SULT1E1, SULT2A1, SULT2B1, SULT4A1, SULT6B1, TPST1, TPST2, UST, WSCD1
